# dopamine:sodium symporter activity

Organism: Homo sapiens
Source: Gene Ontology annotations
Aspect: molecular function
Evidence codes: EXP inferred from experiment; IBA biological aspect of ancestor; IDA direct assay; IEA electronic annotation; IMP mutant phenotype

Enables the transfer of a solute or solutes from one side of a membrane to the other according to the reaction: dopamine(out) + Na+(out) + Cl-(out)= dopamine(in) + Na+(in) + Cl-(in).

Genes annotated directly (3):
- SLC6A3 (solute carrier family 6 member 3): enables, IDA PMID:10375632; IDA PMID:11093780; IDA PMID:1406597; IDA PMID:15505207; 3 more
- SLC22A1 (solute carrier family 22 member 1): enables, IEA
- SLC6A2 (solute carrier family 6 member 2): enables, IDA PMID:11093780; EXP PMID:39048818; IDA PMID:8125921; IBA

Identifier: GO:0005330
Synonyms: dopamine transmembrane transporter activity; dopamine:sodium:chloride symporter activity; sodium/dopamine symporter activity
Parent terms: is a monoamine transmembrane transporter activity; is a sodium:chloride symporter activity
